haltere disc morphogenesis
Drosophila melanogaster, Gene Ontology annotations

The process in which the anatomical structures derived from the haltere disc are generated and organized. This includes the transformation of a haltere imaginal disc from a monolayered epithelium in the larvae of holometabolous insects into the recognizable adult capitellum, pedicel, haltere sclerite, metathoracic spiracle and metanotum.

Identifier: GO:0007481
Synonyms: haltere disc metamorphosis
Parent terms: is a imaginal disc morphogenesis; part of haltere disc development
Child terms with annotated genes: haltere morphogenesis (2)
Aspect: biological process
Evidence codes: IMP mutant phenotype

Genes annotated directly (1):
- hop (hopscotch): involved in, IMP PMID:28045022

Further genes annotated to more specific terms (2):
ap, hth
